programmed necrotic cell death
Gallus gallus, Gene Ontology annotations

A necrotic cell death process that results from the activation of endogenous cellular processes, such as signaling involving death domain receptors or Toll-like receptors.

Identifier: GO:0097300
Synonyms: programmed cell death by necrosis
Parent terms: is a programmed cell death
Child terms with annotated genes: necroptotic process (10); regulation of mitochondrial membrane permeability involved in programmed necrotic cell death (1)
Aspect: biological process
Evidence codes: IEA electronic annotation

Genes annotated directly (2):
- NINJ1 (ninjurin 1): involved in, IEA
- ATG9A (autophagy related 9A): involved in, IEA

Further genes annotated to more specific terms (11):
ITPK1 TLR3 FADD FAS A0A8V0YTP2 MLKL PPIF FASLG CYLD A0A8V0Y8Z7 PGAM5
